actin cap
Gallus gallus, Gene Ontology annotations

Polarized accumulation of cytoskeletal proteins (including F-actin) and regulatory proteins in a cell. An example of this is the actin cap found in Saccharomyces cerevisiae.

Identifier: GO:0030478
Parent terms: is a cellular anatomical structure; part of cortical actin cytoskeleton
Aspect: cellular component
Evidence codes: IEA electronic annotation

Genes annotated directly (1):
- GSN (gelsolin): located in, IEA
